Gene set: Human pegivirus 2 putative NS2 peptide
Species: Homo sapiens
Database: Enrichr library Virus-Host PPI P-HIPSTer 2020
Set type: human proteins that interact, or are predicted to interact, with a virus or viral protein
Resource: http://phipster.org/

Genes (20):
APP, BAG3, BRCA1, CDK2, CHMP2B, CTNNB1, ELAVL1, EP300, ESR1, FN1, GRB2, H2BC21, HSPA4, SPTAN1, SRC, STAT1, STAT3, UCHL5, VARS1, VCAM1
